# nephric duct elongation

Organism: Sus scrofa
Source: Gene Ontology annotations
Aspect: biological process
Evidence codes: IEA electronic annotation

The process in which the nephric duct grows along its axis. A nephric duct is a tube that drains a primitive kidney.

Genes annotated directly (1):
- LHX1 (LIM homeobox 1): involved in, IEA

Identifier: GO:0035849
Parent terms: is a developmental growth involved in morphogenesis; part of nephric duct morphogenesis
